Disease: X-linked mutilating palmoplantar keratoderma with periorificial keratotic plaques
Species: Rattus norvegicus
Database: Alliance of Genome Resources disease annotations
Description: A mutilating palmoplantar keratoderma with periorificial keratotic plaques that has material basis in hemizygous mutation in the MBTPS2 gene on chromosome Xp22.12.
Identifier: DOID:0112012
Synonyms: OLMSX; PPKMX; X-linked Olmsted syndrome
Parent terms: is a X-linked recessive disease; is a mutilating palmoplantar keratoderma with periorificial keratotic plaques
Evidence codes: IEA electronic annotation

Associated genes (1):
- Mbtps2 (membrane-bound transcription factor peptidase, site 2): implicated via orthology, IEA based on MBTPS2 (Hsa)
